# Dupuytren Contracture

Organism: Homo sapiens
Source: Harmonizome dataset HuGE Navigator Gene-Phenotype Associations
Set type: phenotype
Association: gene-phenotype associations by automated GWAS curation
Measurement: genetic association by text-mining

An abnormality of the hand resulting from contracture of the palmar fascia with a fixed flexion deformity of the metacarpophalangeal (MCP) joints and the proximal interphalangeal (PIP) joints. (Human Phenotype Ontology, HP_0005679)

Genes (10):
ALDH2 DHDH EPDR1 HLA-DRB1 RSPO2 SFRP4 SULF1 WNT2 WNT4 WNT7B
